# microbody (GO:0042579)

Organism: Caenorhabditis elegans
Source: WormEnrichr library GO Cellular Component GeneRIF Predicted zscore
Set type: genes predicted for the term from their co-expression with genes already linked to it

Genes (200):
aakb-1, acds-10, acox-1.6, acox-3, acs-12, acs-14, acs-17, acs-7, alh-12, alh-4, amph-1, apm-1, aqp-10, atf-4, B0228.7, B0272.4, B0507.3, bam-2, bbln-1, bre-1, C07E3.3, C15B12.1, C18E9.9, C24A3.4, C26F1.1,
C29F7.1, C38H2.2, C42D8.1, C44E12.1, C46G7.1, C49A9.6, C52D10.3, cbp-3, cdd-1, cdf-2, cdr-6, ceeh-1, ceeh-2, cepr-104.2, cest-27, cest-5.2, cnb-1, cpz-2, ctg-2, cth-1, ctl-1, ctl-2, cyn-6, cyp-32B1, cysl-1,
cysl-2, cytb-5.1, cytb-5.2, D2021.4, daf-22, dao-3, dct-18, decr-1.1, dhrs-4, dhs-18, dhs-2, dhs-20, dhs-28, dhs-9, dlk-1, drr-1, ech-8, egl-44, ets-9, F09F7.5, F10D2.8, F13D11.4, F13E6.1, F14B8.6, F16H6.10,
F21A3.11, F25B4.8, F25E2.3, F39E9.1, F40A3.1, F42G2.2, F45E1.4, F46G10.1, F48D6.4, F49E2.2, F55A11.6, F58A6.1, fbxa-14, ftn-2, gcp-2.1, gid-2, gob-1, gpa-17, gst-42, H10E21.1, hacl-1, hex-2, his-71, hpd-1, hsp-25,
icl-1, inx-15, ipla-7, K04A8.1, K04F10.1, K05B2.4, kgb-1, klo-1, lbp-3, lbp-5, lgmn-1, lonp-2, M01H9.4, M04C3.1, M163.1, mab-31, maoc-1, math-20, math-42, mecr-2, nadk-1, nhr-104, nhr-109, nhr-11, nhr-130,
nhr-14, nhr-238, nhr-35, nhr-62, nhr-69, nhr-79, nhr-8, nhr-90, nlt-1, nrfl-1, nspg-9, odc-1, PDB1.1, pes-4, pgrn-1, plc-2, pmk-3, pmp-2, pnp-1, pqm-1, prx-13, prx-5, prx-6, pxmp-4, R04B5.5,
R09F10.1, R09H10.3, R10H1.1, R11F4.1, ras-1, ras-2, rtkn-1, scav-6, sdpn-1, sek-4, sfxn-5, sgk-1, skr-3, soc-2, spds-1, sulp-8, T02C5.1, T07D3.4, T12B3.3, T19B10.2, T20B3.1, tli-1, tmbi-4, tps-2, ttm-5,
ttr-37, ttr-41, ttr-48, ucr-2.1, ugt-13, ugt-5, ugt-51, ugt-63, vem-1, W02A2.9, W04A4.6, W10G11.19, Y106G6H.1, Y32F6B.1, Y38F2AR.12, Y43F8C.13, Y44A6D.3, Y46D2A.2, Y54G2A.52, Y57A10A.14, ZC190.4, zip-12, zipt-2.1, ZK1240.3, ZK550.6
